# oxidized purine nucleobase lesion DNA N-glycosylase activity

Organism: Macaca mulatta
Source: Gene Ontology annotations
Aspect: molecular function
Evidence codes: IEA electronic annotation

Catalysis of the removal of oxidized purine bases by cleaving the N-C1' glycosidic bond between the oxidized purine and the deoxyribose sugar. The reaction involves the formation of a covalent enzyme-substrate intermediate. Release of the enzyme and free base by a beta-elimination or a beta, gamma-elimination mechanism results in the cleavage of the DNA backbone 3' of the apurinic (AP) site.

Genes annotated directly (1):
- OGG1 (8-oxoguanine DNA glycosylase): enables, IEA

Further genes annotated to more specific terms (1):
- MUTYH (mutY DNA glycosylase)

Identifier: GO:0008534
Synonyms: oxidized purine base lesion DNA N-glycosylase activity
Parent terms: is a oxidized base lesion DNA N-glycosylase activity
Child terms with annotated genes: 8-oxo-7,8-dihydroguanine DNA N-glycosylase activity (2)
